[acyl-carrier-protein] S-malonyltransferase activity
Candida albicans SC5314, Gene Ontology annotations

Catalysis of the reaction: malonyl-CoA + [acyl-carrier protein] = CoA + malonyl-[acyl-carrier protein].

Identifier: GO:0004314
Synonyms: [acyl-carrier protein] S-malonyltransferase activity; ACP S-malonyltransferase activity
Parent terms: is a S-malonyltransferase activity
Aspect: molecular function
Evidence codes: IBA biological aspect of ancestor; ISS sequence or structural similarity

Genes annotated directly (2):
- MCT1: enables, IBA
- FAS1 (tetrafunctional fatty acid synthase subunit): enables, ISS PMID:8088535
